Gene class: Unfavorable prognostic genes in Skin Cutaneous Melanoma (TCGA)
Species: Homo sapiens
Database: Human Protein Atlas

Genes (199):
- TBC1D1: (potential, p 6.68e-4)
- RSRP1: (potential, p 6.36e-4)
- DDX11: (potential, p 7.88e-5)
- NUDT15: (potential, p 9.20e-5)
- PGBD1: (potential, p 3.42e-4)
- PRRX2: (potential, p 9.20e-4)
- ZNF551: (potential, p 4.99e-4)
- SELENOH: (potential, p 9.98e-4)
- PODXL: (potential, p 5.09e-4)
- MAU2: (potential, p 2.32e-4)
- ATP6AP2: (potential, p 2.77e-4)
- ST7L: (potential, p 6.91e-4)
- C1QBP: (potential, p 9.85e-4)
- NREP: (potential, p 8.92e-4)
- SEMA6D: (potential, p 5.64e-5)
- SLC13A3 (solute carrier family 13 member 3): (potential, p 5.51e-4)
- ENSG00000285625: (potential, p 7.05e-4)
- CDT1: (potential, p 1.72e-4)
- SEC23A: (potential, p 5.40e-4)
- HOXA11: (potential, p 7.65e-5)
- SELENBP1: (potential, p 8.46e-4)
- AVPR1A: (potential, p 4.02e-6)
- ALG13: (potential, p 9.32e-4)
- RAD54L: (potential, p 2.37e-4)
- UHRF1: (potential, p 2.26e-4)
- RBP7: (potential, p 2.42e-4)
- TMEM33: (potential, p 9.53e-4)
- UPF1: (potential, p 2.44e-4)
- RXYLT1: (potential, p 3.24e-5)
- METAP1: (potential, p 3.04e-5)
- GABRD: (potential, p 5.28e-6)
- FBXW9: (potential, p 5.22e-4)
- PPP2R1B: (potential, p 3.66e-4)
- ZNF256: (potential, p 6.91e-4)
- PCOLCE (procollagen C-endopeptidase enhancer): (potential, p 2.05e-4)
- IFT46: (potential, p 4.67e-4)
- SNRNP27 (small nuclear ribonucleoprotein U4/U6.U5 subunit 27): (potential, p 4.74e-4)
- GUCY1B1: (potential, p 8.98e-6)
- ARHGAP42: (potential, p 8.31e-4)
- ZNF431: (potential, p 7.35e-5)
- WDR27: (potential, p 3.39e-4)
- GNAI1: (potential, p 1.51e-4)
- CDC25A: (potential, p 7.71e-4)
- TIMM8B: (potential, p 8.77e-4)
- ZNF480: (potential, p 6.01e-7)
- ATP5MC3: (potential, p 7.56e-4)
- KCTD14: (potential, p 1.66e-4)
- SNAI1: (potential, p 2.58e-5)
- HACD4: (potential, p 2.39e-4)
- ZNF76: (potential, p 2.20e-4)
- ZNF85 (zinc finger protein 85): (potential, p 5.47e-5)
- TPRKB: (potential, p 9.98e-6)
- TIMELESS: (potential, p 4.55e-4)
- MSANTD2: (potential, p 3.52e-4)
- LZIC: (potential, p 3.59e-4)
- TMSB15B: (potential, p 4.10e-4)
- CHI3L2: (potential, p 4.50e-5)
- PNN: (potential, p 8.11e-4)
- UCHL5: (potential, p 6.96e-4)
- PPP5C: (potential, p 6.71e-4)
- GINS1: (potential, p 5.30e-4)
- RBBP8: (potential, p 3.90e-4)
- UNC119: (potential, p 2.70e-4)
- SC5D: (potential, p 4.13e-5)
- AP4M1: (potential, p 5.88e-4)
- LRRC32: (potential, p 9.69e-4)
- ZNF177: (potential, p 6.46e-4)
- DDX25: (potential, p 6.01e-6)
- SPATS2: (potential, p 8.17e-4)
- FBXL12: (potential, p 2.40e-5)
- MORC2: (potential, p 3.61e-4)
- ZNF202 (zinc finger protein 202): (potential, p 9.32e-4)
- NXN: (potential, p 5.29e-4)
- TRAPPC2: (potential, p 7.33e-4)
- SIMC1 (SUMO interacting motifs containing 1): (potential, p 2.14e-4)
- C2orf76: (potential, p 7.21e-4)
- LCAT: (potential, p 1.38e-4)
- ACTA2: (potential, p 3.93e-4)
- L3MBTL3: (potential, p 6.94e-4)
- FBLIM1: (potential, p 6.73e-4)
- MCM3: (potential, p 9.02e-4)
- TRERF1: (potential, p 1.87e-5)
- ZNF599: (potential, p 9.01e-4)
- TRMT10B: (potential, p 3.71e-4)
- ZFYVE21: (potential, p 6.91e-4)
- SLC6A9: (potential, p 7.47e-4)
- ME1 (malic enzyme 1): (potential, p 8.59e-4)
- CDYL: (potential, p 7.29e-5)
- BABAM1: (potential, p 4.93e-4)
- GSTM3: (potential, p 7.00e-6)
- CLDN7: (potential, p 8.39e-4)
- CHTOP (chromatin target of PRMT1): (potential, p 2.81e-4)
- TRIAP1: (potential, p 3.04e-8)
- MED20: (potential, p 1.60e-4)
- ZNF780A: (potential, p 3.64e-4)
- ZNF525 (zinc finger protein 525): (potential, p 7.59e-6)
- RFTN1: (potential, p 8.99e-4)
- AKAP19: (potential, p 1.86e-5)
- FDX1: (potential, p 8.41e-4)
- AFMID: (potential, p 2.01e-4)
- RNF152: (potential, p 8.31e-4)
- FLNC: (potential, p 9.35e-4)
- SKP2: (potential, p 1.64e-5)
- CALCRL: (potential, p 1.64e-4)
- MTFMT: (potential, p 1.17e-4)
- RPP40: (potential, p 1.34e-4)
- KCNE3: (potential, p 1.73e-4)
- POC1A: (potential, p 8.29e-4)
- SLC35F2: (potential, p 1.67e-4)
- CENPP: (potential, p 6.70e-4)
- IGFBP4: (potential, p 1.28e-4)
- BAG2: (potential, p 1.48e-4)
- LIG1: (potential, p 9.15e-4)
- ZNF568: (potential, p 2.90e-4)
- DCUN1D5: (potential, p 9.88e-4)
- ZNF875: (potential, p 3.08e-4)
- STK38 (serine/threonine kinase 38): (potential, p 7.81e-4)
- SMO: (potential, p 9.61e-5)
- AP4S1 (adaptor related protein complex 4 subunit sigma 1): (potential, p 7.48e-4)
- XNDC1N: (potential, p 1.01e-4)
- PIF1: (potential, p 8.81e-4)
- SMIM19: (potential, p 3.05e-4)
- NPNT: (potential, p 1.25e-5)
- ZNF93: (potential, p 4.86e-5)
- E2F8: (potential, p 5.60e-4)
- EXO1: (potential, p 1.02e-4)
- HJURP: (potential, p 4.64e-4)
- ARG2 (arginase 2): (potential, p 5.33e-4)
- STRADB: (potential, p 8.07e-4)
- MT1M: (potential, p 9.24e-4)
- NARS2: (potential, p 2.23e-5)
- BGN: (potential, p 7.00e-6)
- ZNF383: (potential, p 5.89e-4)
- SENP1: (potential, p 6.85e-4)
- OXCT1: (potential, p 3.18e-5)
- DNAH2: (potential, p 5.90e-4)
- ZNF888: (potential, p 7.30e-4)
- MEA1: (potential, p 3.10e-4)
- COIL: (potential, p 2.84e-4)
- TSPAN9: (potential, p 2.36e-4)
- TMEM18: (potential, p 1.12e-4)
- ZNF726: (potential, p 8.36e-4)
- SMC1A: (potential, p 6.15e-4)
- RBM45: (potential, p 5.37e-6)
- MRI1: (potential, p 9.41e-4)
- ARL16: (potential, p 9.58e-6)
- PDIA6: (potential, p 8.04e-5)
- SFSWAP: (potential, p 6.46e-4)
- PISD: (potential, p 7.87e-4)
- SMARCA4 (SWI/SNF related BAF chromatin remodeling complex subunit ATPase 4): (potential, p 8.18e-6)
- CORO2B: (potential, p 6.30e-4)
- LIG3: (potential, p 9.01e-5)
- NDUFB1: (potential, p 8.21e-4)
- LDB2: (potential, p 3.56e-6)
- VANGL2: (potential, p 5.56e-5)
- BUD13: (potential, p 2.88e-4)
- TDP2: (potential, p 3.28e-4)
- CPXM1: (potential, p 1.92e-4)
- MAT2A: (potential, p 1.07e-5)
- MDFI: (potential, p 3.71e-4)
- EBF4: (potential, p 1.75e-4)
- FDXACB1: (potential, p 1.17e-4)
- SAT2: (potential, p 9.32e-4)
- SNORC: (potential, p 4.28e-4)
- SMIM7: (potential, p 7.20e-4)
- TTYH1: (potential, p 7.07e-4)
- ADGRA2: (potential, p 2.34e-4)
- ZNF3: (potential, p 8.57e-4)
- CLMB: (potential, p 4.78e-6)
- PAPSS2: (potential, p 2.85e-5)
- RPL7L1: (potential, p 8.78e-4)
- NOPCHAP1: (potential, p 8.20e-4)
- SIN3B: (potential, p 8.51e-4)
- C1QTNF5: (potential, p 8.94e-5)
- ZNF701 (zinc finger protein 701): (potential, p 3.55e-4)
- FMOD: (potential, p 2.66e-5)
- NPL: (potential, p 2.14e-4)
- TMEM204 (transmembrane protein 204): (potential, p 5.28e-4)
- GTF2IRD1: (potential, p 6.17e-4)
- DDIT3: (potential, p 3.90e-5)
- ZNF814 (zinc finger protein 814): (potential, p 5.86e-4)
- GATA6: (potential, p 6.33e-4)
- DUSP28: (potential, p 1.29e-4)
- SLC35A1: (potential, p 3.54e-4)
- SLC6A16: (potential, p 7.05e-4)
- ZNF587B: (potential, p 1.12e-6)
- ZNF586: (potential, p 8.71e-4)
- TBX15: (potential, p 2.16e-4)
- LINS1: (potential, p 1.21e-4)
- ZNF559 (zinc finger protein 559): (potential, p 2.48e-5)
- ABCA9: (potential, p 2.66e-4)
- IGFBP2: (potential, p 5.28e-5)
- ZNF528 (zinc finger protein 528): (potential, p 2.29e-4)
- UCK2: (potential, p 1.26e-4)
- APH1A: (potential, p 6.36e-4)
- CENPS: (potential, p 8.41e-4)
- FES: (potential, p 4.54e-4)
- POLE: (potential, p 6.82e-4)
- UNG: (potential, p 9.15e-4)
